Organism: Xenopus laevis
Source: Alliance of Genome Resources disease annotations
Evidence codes: IEA electronic annotation

Associated genes (2):
- mars1.L (methionyl-tRNA synthetase 1 L homeolog): implicated via orthology, IEA based on MARS1 (Hsa)
- mars1.S (methionyl-tRNA synthetase 1 S homeolog): implicated via orthology, IEA based on MARS1 (Hsa)

Disease: nonphotosensitive trichothiodystrophy 9
A nonphotosensitive trichothiodystrophy that is characterized by brittle hair and nails and scaly skin, accompanied by failure to thrive, microcephaly, and neuromotor developmental delay that has material basis in homozygous mutation in the MARS1 gene on chromosome 12q13.
Identifier: DOID:0061024
Synonyms: TTD9
Parent terms: is a autosomal recessive disease; is a nonphotosensitive trichothiodystrophy
